MYC CHIP PET EXPR DOWN
Homo sapiens, SignatureDB (Staudt laboratory)

Genes (260):
ACE, ACSS1, GRK3, AKAP11, AKAP13, ALOX5, ANKDD1A, ANKRD13D, APBB1IP, APOL3, ARHGEF11, ARHGEF7, ARL4C, ARPC1B, ARRDC3, ASPHD2, ATG14, ATG16L2, ATP2B4, ATP8A1, ATP8B1, B3GNT1, B4GALT1, BASP1, BCL2, BCL2A1, BCL3, BHLHE41, BLK, BNIP3L, BTG1, DGLUCY, SHFL, SAMTOR, CABIN1, CALCOCO1, CALM2, CAMK1D, CAPG, CASP1, CBFA2T2, CBFA2T3, CCDC91, CCDC92, CCM2, CD44, CD47, ADGRE5, CDK14, CDKN2D, COL9A2, CORO2A, COX4I2, CSRNP1, CTSB, DAGLA, DAPK2, DEPDC5, DIP2A, DOCK10, DOCK11, DOCK8, DOP1A, DOP1B, EHD1, ENTPD1, EPS15, ERBIN, ESR2, ETV6, EVI2A, EVL, FA2H, NIBAN1, FBRS, FBXO10, FBXW4, FCGR2A, FGD2, FGFR1, FN1, FNBP1, FOXP4, FSTL3, CMTR1, GBGT1, GLCCI1, GNAS, GNG2, GPCPD1, H6PD, HCK, HCST, HERPUD1, HIP1, HLA-E, ICAM1, IER2, IFITM2, IKZF1, IL4R, IRF2, IRF5, ITGA4, ITPKB, ITPR2, JUN, KCNN3, KDM6A, SUSD6, GARRE1, KIAA0513, ATOSB, KLF6, KLHL14, KLHL28, PPP1R21, LAPTM5, LASP1, LILRB4, LMBRD1, LNPEP, LY96, MAP3K8, MAPK1, MED13L, MGAT4A, OGA, MLLT3, MOB3B, MSL3, MTM1, MTSS1, MYO1C, MYO1G, N4BP2L2, NAGK, NCOA2, NCOA3, NEDD4L, NES, NFATC1, NFKB2, NFKBID, NIPAL2, NMI, NR3C1, NR4A1, NRDC, NUMB, OAS1, ODF2L, OLFML2A, OPTN, OSBPL10, OXTR, PACS1, PARP12, PAX5, PCDH9, PCMTD1, PCSK7, PDE7A, PEA15, PHF11, PIK3CD, PIKFYVE, PLCB2, PLD4, PLEK, PLEKHF2, PMEPA1, PNOC, PPM1A, PREX1, PRKCE, PRKD2, PSTPIP1, PTK2B, PTPN9, PTPRC, PTPRG, RAD51B, RALB, RALGPS1, RAPGEF1, RASGRP2, RASSF2, RBM39, RBMS3, RECK, RFTN1, RGS1, RGS19, ROR1, RPS6KA5, RUFY3, S100PBP, SEC14L1, SEC61A2, SEMA4D, SEMA6A, SESTD1, SETBP1, SF1, SGPP2, SKIL, SLA, SLC16A6, SLC2A5, SLU7, SMAP2, SNAI3, SNX9, SOCS1, SOCS3, SORL1, SPRED2, SRGN, SSBP3, ST3GAL5, STAP1, STARD10, STAT3, STRBP, SWAP70, SYK, TBC1D10C, TBC1D5, TCIRG1, TFEB, TGOLN2, TLE3, TLR4, SLC9D1, TMEM164, TMEM167B, TRAF1, TRIM2, TRIM8, TTC17, TTC9, UBE2D3, UCP2, UGCG, UTRN, VAV2, WDFY2, WDR37, WIPF1, ZBTB4, ZCCHC7, ZEB2, ZFP36, ZFYVE1, ZNF224, ZNF274, ZNF302, ZNF362, ZNF827
